FCAMR
Homo sapiens, miEAA, miRTarBase mature

microRNAs (5):
- hsa-miR-376c-5p
- hsa-miR-4804-5p
- hsa-miR-1261
- hsa-miR-376b-5p
- hsa-miR-155-5p
